female pregnancy
Sus scrofa, Gene Ontology annotations

The set of physiological processes that allow an embryo or foetus to develop within the body of a female animal. It covers the time from fertilization of a female ovum by a male spermatozoon until birth.

Identifier: GO:0007565
Synonyms: gestation
Parent terms: is a multi-organism reproductive process; is a multi-multicellular organism process
Child terms with annotated genes: embryo implantation (7); maternal process involved in female pregnancy (10); embryonic process involved in female pregnancy (1)
Aspect: biological process
Evidence codes: IBA biological aspect of ancestor; IEA electronic annotation; ISS sequence or structural similarity

Genes annotated directly (4):
- NPPA (natriuretic peptide A): involved in, IEA; ISS
- PRL (prolactin): involved in, IBA
- STAT5A (signal transducer and activator of transcription 5A): involved in, ISS
- STAT5B (signal transducer and activator of transcription 5B): involved in, ISS

Genes annotated directly: involved in, IEA (5):
ENDOU CORIN MMP2 CRH CRHBP

Further genes annotated to more specific terms (15):
DCAF13 EMP2 FUT7 GHRL GHSR HAVCR2 METTL1 PARP2 PTN SMAD2 SOD1 TGFBR1 TMED2 TPPP3 VDR
